Relations of Saccharomyces cerevisiae MED4 in curated interaction databases, through Pathway Commons

MED4 interacts with ADA2 (IntAct) [PMID 16429126]; CCR4 (BioGRID) [PMID 29158339]; EAF1 (IntAct) [PMID 16429126]; ENO1 (IntAct) [PMID 11805837]; GPT2 (IntAct/BioGRID) [PMID 16554755]; MED1 (IntAct/BioGRID) [PMID 9892641, 11470794, 11555651, 12468546, 15477388, 16429126 and 2 more]; MED11 (IntAct) [PMID 16429126, 16554755, 24882805]; MED6 (IntAct/BioGRID) [PMID 9710620, 9892641, 16429126, 16554755, 24882805]; MED7 (IntAct/BioGRID) [PMID 9420330, 9892641, 10688190, 11555651, 11805826, 14759368 and 7 more]; MED8 (IntAct/BioGRID) [PMID 9420330, 9892641, 16263706, 16429126, 16554755, 24882805 and 2 more]; NAB2 (BioGRID) [PMID 19840948]; NDC80 (IntAct/BioGRID) [PMID 18719252]; RPL18A (IntAct) [PMID 16429126]; RPL30 (IntAct) [PMID 16429126]; RPL35A (IntAct) [PMID 16429126]; RPS17B (IntAct) [PMID 16429126]; SGF29 (IntAct) [PMID 16429126]; SSA2 (IntAct) [PMID 19536198]; TAF1 (IntAct) [PMID 16429126]; TAF10 (IntAct/BioGRID) [PMID 12052880, 16429126]; TAF11 (IntAct) [PMID 16429126]; TAF12 (IntAct/BioGRID) [PMID 16429126]; TAF13 (IntAct/BioGRID) [PMID 11805826, 16429126]; TAF2 (IntAct) [PMID 16429126]; TAF3 (IntAct) [PMID 16429126].
MED4 interacts with TAF4 (IntAct) [PMID 16429126]; TAF5 (IntAct) [PMID 16429126]; TAF6 (IntAct) [PMID 16429126]; TAF7 (IntAct) [PMID 16429126]; TAF8 (IntAct) [PMID 16429126]; TAF9 (IntAct) [PMID 16429126]; TRA1 (IntAct) [PMID 16429126]; YAP1 (IntAct) [PMID 16429126].
MED4 is in a complex with MED1 (IntAct) [PMID 14681455, 24550107]; MED11 (IntAct) [PMID 14681455, 24550107]; MED6 (IntAct) [PMID 14681455, 24550107]; MED7 (IntAct) [PMID 14681455, 24550107]; MED8 (IntAct) [PMID 14681455, 24550107].